Organism: Xenopus tropicalis
Source: Alliance of Genome Resources disease annotations
Evidence codes: IEA electronic annotation

Associated genes (1):
- jak3 (Janus kinase 3 (a protein tyrosine kinase, leukocyte)): implicated via orthology, IEA based on JAK3 (Hsa)

Disease: T-cell prolymphocytic leukemia
A prolymphocytic leukemia that is characterized by the proliferation of small to medium sized prolymphocytes with a mature T-cell phenotype, involving the blood, bone marrow, lymph nodes, liver, spleen, and skin.
Identifier: DOID:0081042
Synonyms: chronic T-lymphocytic leukemia; Prolymphocytic leukemia, T-cell type; T-cell chronic leukemia; T-cell chronic lymphocytic leukemia; T-Cell Prolymphocytic Leukemias; T-Cell Prolymphocytic Leukemia, Somatic
Parent terms: is a prolymphocytic leukemia; is a T-cell acute lymphoblastic leukemia
